GO term: lncRNA-mediated post-transcriptional gene silencing
Species: Rattus norvegicus
Database: Gene Ontology annotations
Description: A post-transcriptional gene silencing pathway in which regulatory long noncoding RNAs (lncRNAs) elicit silencing of specific target genes, often miRNAs or mRNAs.
Identifier: GO:0000512
Parent terms: is a regulatory ncRNA-mediated post-transcriptional gene silencing
Aspect: biological process
Evidence codes: IDA direct assay; IEA electronic annotation; ISO sequence orthology

Genes annotated directly (3):
- Elavl1 (ELAV like RNA binding protein 1): involved in, IEA; ISO
- H19 (H19 imprinted maternally expressed transcript): involved in, IDA (part of cellular response to hydrogen peroxide; has input RNAcentral:URS0000476BE1_10116; part of cellular response to hydrogen peroxide; has input RNAcentral:URS00005743AE_10116) PMID:26038570
- Pvt1 (Pvt1 oncogene): involved in, ISO
